ovarian cancer
Homo sapiens, Alliance of Genome Resources disease annotations

A female reproductive organ cancer that is located in the ovary.

Identifier: DOID:2394
Synonyms: cancer of ovary; malignant ovarian tumor; malignant tumour of ovary; ovarian cancers; ovary cancer; ovary cancers
Parent terms: is a female reproductive organ cancer; is a endocrine gland cancer; is a Ovarian Neoplasms
Child terms with annotated genes: ovary epithelial cancer (85); ovarian germ cell cancer (1); granulosa cell tumor (17); dysgerminoma (6); hereditary breast ovarian cancer syndrome (5)
Evidence codes: IAGP association of genotype and phenotype; IDA direct assay; IEA electronic annotation; IEP expression pattern; IGI genetic interaction; IMP mutant phenotype

Associated genes (131):
- ABCB1 (ATP binding cassette subfamily B member 1): marker, IEP PMID:19603017
- AKT1 (AKT serine/threonine kinase 1): implicated, IAGP; IAGP PMID:17611497
- ANG (angiogenin): marker, IEP PMID:9166545
- ANGPT1 (angiopoietin 1): marker, IEP PMID:12138242
- ANXA7 (annexin A7): marker, IEP PMID:17708571
- APC (APC regulator of Wnt signaling pathway): implicated via orthology, IEA based on Apc (Mmu)
- APEX1 (apurinic/apyrimidinic endodeoxyribonuclease 1): implicated, IMP PMID:17974506 | marker, IEP PMID:19787261
- APOB (apolipoprotein B): implicated, IDA PMID:9023386
- AURKA (aurora kinase A): implicated, IAGP PMID:15466974
- BARD1 (BRCA1 associated RING domain 1): implicated, IAGP PMID:16152612
- BRCA1 (BRCA1 DNA repair associated): implicated, IAGP PMID:9700175; IMP PMID:17384678; IAGP PMID:18256760
- BRCA2 (BRCA2 DNA repair associated): implicated, IAGP PMID:18165636; IAGP PMID:14757868 | implicated via orthology, IEA based on brca2 (Dre)
- CALR (calreticulin): marker, IEP PMID:26314964
- CAMK2N1 (calcium/calmodulin dependent protein kinase II inhibitor 1): implicated, IDA PMID:26175272
- CBS (cystathionine beta-synthase): implicated via orthology, IEA based on CYS4 (Sce)
- CCN2 (cellular communication network factor 2): marker, IEP PMID:19382180
- CCNG1 (cyclin G1): marker, IEP PMID:32271408 | implicated, IGI PMID:33760168; IDA PMID:22056875
- CD59 (CD59 molecule (CD59 blood group)): implicated, IMP PMID:19254481 | marker, IEP PMID:15726105
- CD82 (CD82 molecule): marker, IEP PMID:12079303 | marker via orthology, IEA based on Cd82 (Rno)
- CD9 (CD9 molecule): marker, IEP PMID:12079303
- CDH13 (cadherin 13): implicated, IDA PMID:10493953; IAGP PMID:10493953
- CHI3L1 (chitinase 3 like 1): marker, IEP PMID:12883737
- CLDN4 (claudin 4): implicated, IMP PMID:19555390
- COMT (catechol-O-methyltransferase): implicated, IAGP PMID:12036914 | marker, IEP PMID:15010821
- CRKL (CRK like proto-oncogene, adaptor protein): marker, IEP PMID:16391854
- CTNNB1 (catenin beta 1): implicated via orthology, IEA based on Ctnnb1 (Mmu) | implicated, IAGP
- CYP19A1 (cytochrome P450 family 19 subfamily A member 1): implicated, IAGP PMID:18497059
- DDR1 (discoidin domain receptor tyrosine kinase 1): marker, IEP PMID:28743276
- EBAG9 (estrogen receptor binding site associated antigen 9): marker, IEP PMID:15164121
- EEF1A2 (eukaryotic translation elongation factor 1 alpha 2): implicated, IAGP PMID:12053177
- EFEMP2 (EGF-like fibulin extracellular matrix protein 2): marker, IEP PMID:25885889
- EGF (epidermal growth factor): marker, IEP PMID:22914212
- ERCC1 (ERCC excision repair 1, endonuclease non-catalytic subunit): marker, IEP PMID:21216588
- ESR1 (estrogen receptor 1): marker via orthology, IEA based on Esr1 (Rno)
- F2 (coagulation factor II, thrombin): marker, IEP PMID:21833453
- F7 (coagulation factor VII): marker, IEP PMID:19904262
- FANCA (FA complementation group A): implicated, IAGP PMID:15860134
- FAS (Fas cell surface death receptor): marker, IEP PMID:17565840
- FERMT3 (FERM domain containing kindlin 3): marker via orthology, IEA based on Fermt3 (Rno)
- FGF1 (fibroblast growth factor 1): marker, IEP PMID:14613644
- FGF2 (fibroblast growth factor 2): marker, IEP PMID:14613644
- FGF7 (fibroblast growth factor 7): marker, IEP PMID:11000522
- GHRH (growth hormone releasing hormone): implicated, IMP PMID:11710593 | marker, IEP PMID:10022420; IEP PMID:11163834
- GSTA1 (glutathione S-transferase alpha 1): implicated, IAGP PMID:19786980
- GSTP1 (glutathione S-transferase pi 1): implicated, IAGP PMID:19786980
- HDAC3 (histone deacetylase 3): marker, IEP PMID:17387270
- HFE (homeostatic iron regulator): implicated, IAGP PMID:16216474
- HIF1A (hypoxia inducible factor 1 subunit alpha): marker, IEP PMID:19014607
- HMGA2 (high mobility group AT-hook 2): implicated, IMP PMID:18452175
- HTRA2 (HtrA serine peptidase 2): marker, IEP PMID:18241672
- ICAM1 (intercellular adhesion molecule 1): marker, IEP PMID:7686390
- IL10 (interleukin 10): marker, IEP PMID:9166545
- ILK (integrin linked kinase): marker, IEP PMID:14517840
- ITGA8 (integrin subunit alpha 8): implicated, IDA PMID:17303177
- JAK1 (Janus kinase 1): implicated, IMP PMID:25319391
- JUP (junction plakoglobin): implicated, IDA PMID:7604000
- KLK10 (kallikrein related peptidase 10): marker, IEP PMID:18766180
- KLK4 (kallikrein related peptidase 4): marker, IEP PMID:15262123
- KLK6 (kallikrein related peptidase 6): marker, IEP PMID:17303231
- LEF1 (lymphoid enhancer binding factor 1): implicated, IDA PMID:14520463
- MBL2 (mannose binding lectin 2): implicated, IAGP PMID:25038892 | marker, IEP PMID:25038892
- MET (MET proto-oncogene, receptor tyrosine kinase): marker, IEP PMID:8077049
- MIR1271 (microRNA 1271): marker, IEP PMID:26477861 | implicated, IGI PMID:26477861
- MIR488 (microRNA 488): marker, IEP PMID:32271408
- MMP1 (matrix metallopeptidase 1): implicated, IAGP PMID:10485461
- MMP8 (matrix metallopeptidase 8): marker, IEP PMID:14602136
- MRE11 (MRE11 double strand break repair nuclease): implicated via orthology, IEA based on MRE11 (Sce)
- MSH2 (mutS homolog 2): implicated via orthology, IEA based on MSH2 (Sce)
- MSH6 (mutS homolog 6): implicated via orthology, IEA based on MSH6 (Sce)
- MSLN (mesothelin): implicated, IDA PMID:17785569; IDA PMID:17581599
- MUC16 (mucin 16, cell surface associated): implicated, IDA PMID:18641636
- MYO6 (myosin VI): implicated, IMP PMID:15146066
- NASP (nuclear autoantigenic sperm protein): marker, IEP PMID:20164540
- NBN (nibrin): implicated, IDA PMID:16424057
- NME1 (NME/NM23 nucleoside diphosphate kinase 1): marker, IEP PMID:8636741; IEP PMID:8519661
- NME2 (NME/NM23 nucleoside diphosphate kinase 2): marker, IEP PMID:8519661
- NOD2 (nucleotide binding oligomerization domain containing 2): implicated, IAGP PMID:20223031
- NOS3 (nitric oxide synthase 3): implicated, IAGP PMID:12144818
- NRG1 (neuregulin 1): marker, IEP PMID:27998236
- OGG1 (8-oxoguanine DNA glycosylase): implicated, IAGP PMID:24698998
- OIP5-AS1 (OIP5 antisense RNA 1): marker, IEP PMID:33760168 | implicated, IMP PMID:33760168
- OVCA2 (OVCA2 serine hydrolase domain containing): marker, IEP PMID:8616839
- PEBP1 (phosphatidylethanolamine binding protein 1): marker, IEP PMID:18652693
- PECAM1 (platelet and endothelial cell adhesion molecule 1): marker, IEP PMID:25502723
- PIK3CA (phosphatidylinositol-4,5-bisphosphate 3-kinase catalytic subunit alpha): implicated, IAGP | implicated via orthology, IEA based on Pik3ca (Mmu)
- PMS2 (PMS1 homolog 2, mismatch repair system component): implicated, IAGP PMID:18723338
- POLE (DNA polymerase epsilon, catalytic subunit): implicated via orthology, IEA based on POL2 (Sce)
- POT1 (protection of telomeres 1): implicated, IAGP PMID:27459707
- PRKCA (protein kinase C alpha): implicated, IMP PMID:10589745
- PRSS8 (serine protease 8): marker, IEP PMID:11584061
- PTEN (phosphatase and tensin homolog): implicated, IMP PMID:18347155
- PTGS1 (prostaglandin-endoperoxide synthase 1): marker, IEP PMID:12615701
- RAD51 (RAD51 recombinase): implicated, IAGP PMID:17301259
- RASSF1 (Ras association domain family member 1): implicated, IDA PMID:16545186
- RUNX3 (RUNX family transcription factor 3): implicated, IDA PMID:26175272
- SERPINC1 (serpin family C member 1): marker via orthology, IEA based on Serpinc1 (Rno)
- SFN (stratifin): marker, IEP PMID:15102672; IEP PMID:16773180
- SHMT1 (serine hydroxymethyltransferase 1): marker, IEP PMID:17031801
- SLCO1B3 (solute carrier organic anion transporter family member 1B3): marker, IEP PMID:29577869
- SMAD2 (SMAD family member 2): implicated, IAGP PMID:10969799
- SMAD4 (SMAD family member 4): implicated, IAGP PMID:10451707 | marker, IEP PMID:16951150
- SOD2 (superoxide dismutase 2): implicated, IDA PMID:16179351
- SPDEF (SAM pointed domain containing ETS transcription factor): marker, IEP PMID:18567002
- SPINT1 (serine peptidase inhibitor, Kunitz type 1): marker, IEP PMID:11948120
- STAT3 (signal transducer and activator of transcription 3): implicated, IMP PMID:25319391
- TBX3 (T-box transcription factor 3): marker, IEP PMID:17031801
- TFF1 (trefoil factor 1): marker, IEP PMID:17624412
- TFRC (transferrin receptor): implicated, IMP PMID:3493065
- TIMP1 (TIMP metallopeptidase inhibitor 1): marker, IEP PMID:17695443
- TNF (tumor necrosis factor): marker, IEP PMID:19825522
- TNFRSF1A (TNF receptor superfamily member 1A): marker, IEP PMID:19825522
- TNFRSF1B (TNF receptor superfamily member 1B): marker, IEP PMID:19825522
- TSG101 (tumor susceptibility 101): marker, IEP PMID:17606716
- TUBB (tubulin beta class I): implicated via orthology, IEA based on TUB2 (Sce)
- TUBB1 (tubulin beta 1 class VI): implicated via orthology, IEA based on TUB2 (Sce)
- TUBB2A (tubulin beta 2A class IIa): implicated via orthology, IEA based on TUB2 (Sce)
- TUBB2B (tubulin beta 2B class IIb): implicated via orthology, IEA based on TUB2 (Sce)
- TUBB3 (tubulin beta 3 class III): implicated via orthology, IEA based on TUB2 (Sce)
- TUBB4A (tubulin beta 4A class IVa): implicated via orthology, IEA based on TUB2 (Sce)
- TUBB4B (tubulin beta 4B class IVb): implicated via orthology, IEA based on TUB2 (Sce)
- TUBB6 (tubulin beta 6 class V): implicated via orthology, IEA based on TUB2 (Sce)
- TUBB8 (tubulin beta 8 class VIII): implicated via orthology, IEA based on TUB2 (Sce)
- TUBB8B (tubulin beta 8B): implicated via orthology, IEA based on TUB2 (Sce)
- TYMP (thymidine phosphorylase): marker, IEP PMID:15262124; IEP PMID:15628771
- UBE2I (ubiquitin conjugating enzyme E2 I): marker, IEP PMID:15735760
- UGT1A1 (UDP glucuronosyltransferase family 1 member A1): implicated, IAGP PMID:19299905; IAGP PMID:15254716
- UTRN (utrophin): marker, IEP PMID:17031801
- VEGFC (vascular endothelial growth factor C): marker, IEP PMID:19911196
- WRAP53 (WD repeat containing antisense to TP53): implicated, IAGP PMID:23192612 | marker, IEP PMID:26426684
- WWTR1 (WW domain containing transcription regulator 1): implicated via orthology, IEA based on yki (Dme)
- YAP1 (Yes1 associated transcriptional regulator): implicated via orthology, IEA based on yki (Dme)

Associated genes: implicated, IAGP (4):
- CDH1 (cadherin 1)
- ERBB2 (erb-b2 receptor tyrosine kinase 2)
- OPCML (opioid binding protein/cell adhesion molecule like)
- PRKN (parkin RBR E3 ubiquitin protein ligase)

Shown not to apply (2):
- COMT : not implicated, IAGP PMID:11142424
- BRCA2 : not implicated, IAGP PMID:18431743

Further genes annotated to more specific terms (95):
- SOCS2 (suppressor of cytokine signaling 2)
- PLK3 (polo like kinase 3)
- CAP1 (cyclase associated actin cytoskeleton regulatory protein 1)
- PTGS2 (prostaglandin-endoperoxide synthase 2)
- PLK1 (polo like kinase 1)
- PRKAR2B (protein kinase cAMP-dependent type II regulatory subunit beta)
- POU5F1 (POU class 5 homeobox 1)
- AMH (anti-Mullerian hormone)
- SPARC (secreted protein acidic and cysteine rich)
- KLK13 (kallikrein related peptidase 13)
- MAP2K1 (mitogen-activated protein kinase kinase 1)
- MT-CYB (mitochondrially encoded cytochrome b)
- AKT2 (AKT serine/threonine kinase 2)
- MIR23B (microRNA 23b)
- MMP13 (matrix metallopeptidase 13)
- PRAME (PRAME nuclear receptor transcriptional regulator)
- ST14 (ST14 transmembrane serine protease matriptase)
- CDKN2B (cyclin dependent kinase inhibitor 2B)
- H19 (H19 imprinted maternally expressed transcript)
- VEGFD (vascular endothelial growth factor D)
- FSHR (follicle stimulating hormone receptor)
- SOCS1 (suppressor of cytokine signaling 1)
- PRKCZ (protein kinase C zeta)
- CABIN1 (calcineurin binding protein 1)
- CYP24A1 (cytochrome P450 family 24 subfamily A member 1)
- MAP2K4 (mitogen-activated protein kinase kinase 4)
- MAP2K6 (mitogen-activated protein kinase kinase 6)
- SALL4 (spalt like transcription factor 4)
- BRD7 (bromodomain containing 7)
- FANCF (FA complementation group F)
- PAK1 (p21 (RAC1) activated kinase 1)
- ARHGEF10L (Rho guanine nucleotide exchange factor 10 like)
- MTUS1 (microtubule associated scaffold protein 1)
- TAB2 (TGF-beta activated kinase 1 (MAP3K7) binding protein 2)
- L1CAM (L1 cell adhesion molecule)
- FHIT (fragile histidine triad diadenosine triphosphatase)
- BSG (basigin (Ok blood group))
- ASPM (assembly factor for spindle microtubules)
- STK11 (serine/threonine kinase 11)
- CCND1 (cyclin D1)
- ARID1A (AT-rich interaction domain 1A)
- FGFR2 (fibroblast growth factor receptor 2)
- PTK2 (protein tyrosine kinase 2)
- RAD51C (RAD51 paralog C)
- AMHR2 (anti-Mullerian hormone receptor type 2)
- LETMD1 (LETM1 domain containing 1)
- RHOC (ras homolog family member C)
- PALB2 (partner and localizer of BRCA2)
- MGMT (O-6-methylguanine-DNA methyltransferase)
- CCND3 (cyclin D3)
- PRKCI (protein kinase C iota)
- EDN1 (endothelin 1)
- SGK1 (serum/glucocorticoid regulated kinase 1)
- CDKN2A (cyclin dependent kinase inhibitor 2A)
- KRAS (KRas proto-oncogene, GTPase)
- SPINK1 (serine peptidase inhibitor Kazal type 1)
- LHCGR (luteinizing hormone/choriogonadotropin receptor)
- INHA (inhibin subunit alpha)
- NCOA4 (nuclear receptor coactivator 4)
- RAD51D (RAD51 paralog D)
- NRAS (NRAS proto-oncogene, GTPase)
- WT1 (WT1 transcription factor)
- NTM (neurotrimin)
- RHOA (ras homolog family member A)
- CCND2 (cyclin D2)
- PTGES (prostaglandin E synthase)
- KISS1 (KiSS-1 metastasis suppressor)
- TP53 (tumor protein p53)
- AKAP6 (A-kinase anchoring protein 6)
- CAP2 (cyclase associated actin cytoskeleton regulatory protein 2)
- FUBP1 (far upstream element binding protein 1)
- CAV1 (caveolin 1)
- CD44 (CD44 molecule (IN blood group))
- CCR3 (C-C motif chemokine receptor 3)
- GSTM1 (glutathione S-transferase mu 1)
- NCAM1 (neural cell adhesion molecule 1)
- DAXX (death domain associated protein)
- EHF (ETS homologous factor)
- SRSF3 (serine and arginine rich splicing factor 3)
- CCNB1 (cyclin B1)
- SIX1 (SIX homeobox 1)
- TIMP4 (TIMP metallopeptidase inhibitor 4)
- CASP6 (caspase 6)
- CCNE1 (cyclin E1)
- DUSP1 (dual specificity phosphatase 1)
- HRAS (HRas proto-oncogene, GTPase)
- GSTT1 (glutathione S-transferase theta 1)
- CCR5 (C-C motif chemokine receptor 5)
- KIF1B (kinesin family member 1B)
- VEGFA (vascular endothelial growth factor A)
- BMP7 (bone morphogenetic protein 7)
- ERCC2 (ERCC excision repair 2, TFIIH core complex helicase subunit)
- IL13 (interleukin 13)
- KIT (KIT proto-oncogene, receptor tyrosine kinase)
- FOXL2 (forkhead box L2)
